Organism: Mus musculus
Source: PanglaoDB
Organ: Brain
Germ layer: Ectoderm

Canonical markers (64):
Il6ra Egr1 Tcirg1 Fcrl2 Tmem119 Adrb2 Cebpa Ctss Ccr5 Itgax Entpd1 Sphk1 Trem2 Cyth4 Fcgr1 Mrc2 C1qb P2ry13 Mertk Lpcat2 Fos Gpr34 P2ry6 Apbb1ip Colec12
Zeb2os C5ar1 Ltc4s Cx3cr1 Hpgds S100a9 S100a8 Lag3 Siglech Ucp2 Cd40 Vav1 P2rx7 Sall1 Clec3b Slc2a5 Fcgr3 Cts3 Cd53 Itgam Pf4 Aldh1a2 Ccl3 Ccrl2 Aif1
Csf1r P2ry12 Ccl4 Cbr2 Clec10a Tgfbr1 Gpr183 Ski Slco2b1 Cd180 Itgb5 Mafb Olfml3 Ptgs1

Other markers (15):
Cmtm6, Bin2, Cyfip1, Csf3r, Susd3, Sting1, Tbxas1, Myo1f, Ptafr, Tff3, Lair1, Il10ra, Aebp1, Ptgds, Il21r

Cell type: Microglia
